microRNA set: PLEKHA8
Species: Homo sapiens
Database: miEAA, miRTarBase mature

microRNAs (40):
- hsa-miR-2467-3p
- hsa-miR-6718-5p
- hsa-miR-33a-5p
- hsa-miR-4778-3p
- hsa-miR-519d-5p
- hsa-miR-1468-3p
- hsa-miR-4659a-3p
- hsa-miR-4484
- hsa-miR-3924
- hsa-miR-4659b-3p
- hsa-miR-4470
- hsa-miR-548an
- hsa-miR-8078
- hsa-miR-3668
- hsa-miR-125b-5p
- hsa-miR-330-3p
- hsa-miR-1273h-3p
- hsa-miR-6842-3p
- hsa-miR-646
- hsa-miR-329-3p
- hsa-miR-1228-3p
- hsa-miR-21-5p
- hsa-miR-3678-3p
- hsa-miR-33b-5p
- hsa-miR-8485
- hsa-miR-495-5p
- hsa-miR-6813-3p
- hsa-miR-140-5p
- hsa-miR-382-5p
- hsa-miR-6875-3p
- hsa-miR-212-5p
- hsa-miR-647
- hsa-miR-182-5p
- hsa-miR-6768-3p
- hsa-miR-4460
- hsa-miR-362-3p
- hsa-miR-7852-3p
- hsa-miR-203b-5p
- hsa-miR-5681b
- hsa-miR-590-5p
